Organism: Homo sapiens
Source: GenCC gene-disease validity submissions

Genes (1):
- DMRT2 (doublesex and mab-3 related transcription factor 2): limited (autosomal recessive, Ambry Genetics)

Disease: spondylocostal dysostosis
Identifier: MONDO:0000359
